Disease: immunodeficiency 41
Species: Rattus norvegicus
Database: Rat Genome Database disease ontology annotations
Description: A combined immunodeficiency characterized by a defect in T cell regulation with proliferation of CD8+ T cells, impaired antibody specific responses, and elevated cytokines resulting in recurrent viral, fungal, and bacterial infections, lymphadenopathy, and variable autoimmune features that has material basis in homozygous or compound heterozygous mutation in the IL2RA gene on chromosome 10p15.1.
Identifier: DOID:0111968
Synonyms: CD25 Deficiency; deficiency of interleukin 2 receptor, alpha; IL2RA Deficiency; IMD41; immunodeficiency 41 with lymphoproliferation and autoimmunity; immunodeficiency due to CD25 deficiency
Parent terms: is a autosomal recessive disease; is a combined immunodeficiency
Evidence codes: ISO sequence orthology

Genes annotated directly (2):
- Il2ra (interleukin 2 receptor subunit alpha): ISO from CTD; ISO from OMIM; ISO from ClinVar PMID:16199547
- Cd44 (CD44 molecule): ISO from ClinVar PMID:25741868
